Coffin-Siris syndrome 11
Danio rerio, Alliance of Genome Resources disease annotations

A Coffin-Siris syndrome characterized by global developmental delay and impaired intellectual development associated with hypotonia, feeding difficulties, and variable dysmorphic features that has material basis in heterozygous mutation in the SMARCD1 gene on chromosome 12q13.12.

Identifier: DOID:0112372
Synonyms: CSS11
Parent terms: is a Coffin-Siris syndrome
Evidence codes: IEA electronic annotation

Associated genes (1):
- smarcd1 (SWI/SNF related BAF chromatin remodeling complex subunit D1): implicated via orthology, IEA based on SMARCD1 (Hsa)
